# G19399OS

Organism: Homo sapiens
Source: Harmonizome dataset GlyGen Glycosylated Proteins
Set type: glycan
Association: protein-ligand (chemical) associations curated from protein association studies
Measurement: association by literature curation

Genes (8):
- PTPRC (protein tyrosine phosphatase receptor type C)
- MUC2 (mucin 2, oligomeric mucus/gel-forming)
- EPO (erythropoietin)
- MUC1 (mucin 1, cell surface associated)
- GYPB (glycophorin B (MNS blood group))
- GYPA (glycophorin A (MNS blood group))
- SPN (sialophorin)
- GYPC (glycophorin C (Gerbich blood group))

Link: https://glygen.org/glycan/G19399OS
